Organism: Danio rerio
Source: Alliance of Genome Resources disease annotations
Evidence codes: IEA electronic annotation

Associated genes (18):
- arpc1b (actin related protein 2/3 complex, subunit 1B): implicated via orthology, IEA based on ARPC1B (Hsa)
- ccl35.2 (chemokine (C-C motif) ligand 35, duplicate 2): implicated via orthology, IEA based on Ccl2 (Rno)
- ccl38.1 (chemokine (C-C motif) ligand 38, duplicate 1): implicated via orthology, IEA based on Ccl2 (Rno)
- ccl38.6 (chemokine (C-C motif) ligand 38, duplicate 6): implicated via orthology, IEA based on Ccl2 (Rno)
- cxcl8a (C-X-C motif chemokine ligand 8a): implicated via orthology, IEA based on CXCL8 (Hsa)
- cxcl8b.1 (C-X-C motif chemokine ligand 8b, tandem duplicate 1): implicated via orthology, IEA based on CXCL8 (Hsa)
- cxcl8b.3 (C-X-C motif chemokine ligand 8b, tandem duplicate 3): implicated via orthology, IEA based on CXCL8 (Hsa)
- gstm.1 (glutathione S-transferase mu, tandem duplicate 1): implicated via orthology, IEA based on GSTM1 (Hsa)
- gstm.2 (glutathione S-transferase mu tandem duplicate 2): implicated via orthology, IEA based on GSTM1 (Hsa)
- nfkbiab (nuclear factor of kappa light polypeptide gene enhancer in B-cells inhibitor, alpha b): implicated via orthology, IEA based on Nfkbia (Rno)
- nod2 (nucleotide-binding oligomerization domain containing 2): implicated via orthology, IEA based on NOD2 (Hsa)
- ptgs2a (prostaglandin-endoperoxide synthase 2a): implicated via orthology, IEA based on Ptgs2 (Rno)
- ptgs2b (prostaglandin-endoperoxide synthase 2b): implicated via orthology, IEA based on Ptgs2 (Rno)
- tcnba (transcobalamin beta a): implicated via orthology, IEA based on Cblif (Rno)
- tnfa (tumor necrosis factor a (TNF superfamily, member 2)): implicated via orthology, IEA based on Tnf (Rno)
- trpa1a (transient receptor potential cation channel, subfamily A, member 1a): marker via orthology, IEA based on Trpa1 (Rno)
- trpa1b (transient receptor potential cation channel, subfamily A, member 1b): marker via orthology, IEA based on Trpa1 (Rno)
- trpv1 (transient receptor potential cation channel, subfamily V, member 1): marker via orthology, IEA based on Trpv1 (Rno)

Further genes annotated to more specific terms (17):
- gpx2 (glutathione peroxidase 2)
- gsr (glutathione-disulfide reductase)
- il6 (interleukin 6 (interferon, beta 2))
- jak2a (Janus kinase 2a)
- jak2b (Janus kinase 2b)
- mhc2d8.45b1 (major histocompatibility complex class II d8.45b1)
- mhc2dab (major histocompatibility complex class II DAB gene)
- mhc2dbb (major histocompatibility complex class II DBB gene)
- mhc2dcb (major histocompatibility complex class II DCB gene)
- mhc2dgb (major histocompatibility complex class II DGB gene)
- mir146a (microRNA 146a)
- nos2a (nitric oxide synthase 2a, inducible)
- nos2b (nitric oxide synthase 2b, inducible)
- pth1a (parathyroid hormone 1a)
- pth1b (parathyroid hormone 1b)
- ptpn11a (protein tyrosine phosphatase non-receptor type 11a)
- ptpn11b (protein tyrosine phosphatase non-receptor type 11b)

Disease: gastritis
A stomach disease that is an inflammation of the lining of the stomach.
Identifier: DOID:4029
Synonyms: Gastritides
Parent terms: is a gastroenteritis; is a stomach disease
Child terms with annotated genes: bacterial gastritis (6); alcoholic gastritis (6); atrophic gastritis (10)
